Disease: split hand-foot malformation 1
Species: Homo sapiens
Database: Alliance of Genome Resources disease annotations
Description: A split-hand/foot malformation that has material basis in contiguous gene mutations caused by deletion, duplication, or rearrangement of chromosome 7q21.3 involving the DSS1, DLX5, and DLX6 genes and possible regulatory elements in the region.
Identifier: DOID:0090021
Synonyms: DLX6-RELATED CONDITION; SHFD1; SHFM1; SHSF1; split-hand/foot malformation 1 with or without deafness; split hand foot deformity 1
Parent terms: is a autosomal dominant disease; is a split hand-foot malformation
Evidence codes: IAGP association of genotype and phenotype; IEA electronic annotation

Associated genes (2):
- DLX6 (distal-less homeobox 6): implicated via orthology, IEA based on Dlx6 (Mmu)
- DLX5 (distal-less homeobox 5): implicated, IAGP | implicated via orthology, IEA based on Dlx5 (Mmu)
